Gene set: Well Differentiated Pancreatic Endocrine Tumor
Species: Homo sapiens
Database: Harmonizome dataset DisGeNET Gene-Disease Associations
Link: https://www.disgenet.org/browser/0/1/0/C1337011
Set type: disease
Association: gene-disease associations curated from genetic association studies
Measurement: genetic association by data aggregation from genome-wide association and other genetic association studies

Genes (102):
- ABO (ABO, alpha 1-3-N-acetylgalactosaminyltransferase and alpha 1-3-galactosyltransferase)
- ACCS (1-aminocyclopropane-1-carboxylate synthase homolog (inactive))
- ACSS2 (acyl-CoA synthetase short chain family member 2)
- AKT1 (AKT serine/threonine kinase 1)
- ANGPT2 (angiopoietin 2)
- ATRX (ATRX chromatin remodeler)
- CALCA (calcitonin related polypeptide alpha)
- CCK (cholecystokinin)
- CD274 (CD274 molecule)
- CDKN2A (cyclin dependent kinase inhibitor 2A)
- CDX2 (caudal type homeobox 2)
- CHGA (chromogranin A)
- CHGB (chromogranin B)
- CRH (corticotropin releasing hormone)
- CSF1 (colony stimulating factor 1)
- DAXX (death domain associated protein)
- DCLK1 (doublecortin like kinase 1)
- DCTN6 (dynactin subunit 6)
- DHCR24 (24-dehydrocholesterol reductase)
- DLGAP1 (DLG associated protein 1)
- EGFR (epidermal growth factor receptor)
- EIF2AK3 (eukaryotic translation initiation factor 2 alpha kinase 3)
- ELK3 (ETS transcription factor ELK3)
- EPHB1 (EPH receptor B1)
- F3 (coagulation factor III, tissue factor)
- FGFR4 (fibroblast growth factor receptor 4)
- FZD4 (frizzled class receptor 4)
- GCGR (glucagon receptor)
- GCM2 (GCM transcription factor 2)
- GH1 (growth hormone 1)
- GHRH (growth hormone releasing hormone)
- GLO1 (glyoxalase I)
- GPR151 (G protein-coupled receptor 151)
- GPRC6A (G protein-coupled receptor class C group 6 member A)
- GRN (granulin precursor)
- HSF1 (heat shock transcription factor 1)
- IFI27 (interferon alpha inducible protein 27)
- IGF2 (insulin like growth factor 2)
- INA (internexin neuronal intermediate filament protein alpha)
- INSM1 (INSM transcriptional repressor 1)
- INSR (insulin receptor)
- ISL1 (ISL LIM homeobox 1)
- KIT (KIT proto-oncogene, receptor tyrosine kinase)
- KRAS (KRas proto-oncogene, GTPase)
- KRT19 (keratin 19)
- LGR6 (leucine rich repeat containing G protein-coupled receptor 6)
- LILRB1 (leukocyte immunoglobulin like receptor B1)
- LPAR3 (lysophosphatidic acid receptor 3)
- MAK16 (MAK16 homolog)
- MEN1 (menin 1)
- MGMT (O-6-methylguanine-DNA methyltransferase)
- MRGPRX1 (MAS related GPR family member X1)
- MRGPRX3 (MAS related GPR family member X3)
- MRGPRX4 (MAS related GPR family member X4)
- MTOR (mechanistic target of rapamycin kinase)
- MUC1 (mucin 1, cell surface associated)
- NFKB1 (nuclear factor kappa B subunit 1)
- NTRK1 (neurotrophic receptor tyrosine kinase 1)
- OPRK1 (opioid receptor kappa 1)
- OXER1 (oxoeicosanoid receptor 1)
- OXTR (oxytocin receptor)
- PAX8 (paired box 8)
- PCYT1A (phosphate cytidylyltransferase 1A, choline)
- PDCD1 (programmed cell death 1)
- PDCD1LG2 (programmed cell death 1 ligand 2)
- PDX1 (pancreatic and duodenal homeobox 1)
- PIK3CA (phosphatidylinositol-4,5-bisphosphate 3-kinase catalytic subunit alpha)
- PIK3CB (phosphatidylinositol-4,5-bisphosphate 3-kinase catalytic subunit beta)
- PIK3CD (phosphatidylinositol-4,5-bisphosphate 3-kinase catalytic subunit delta)
- PIK3CG (phosphatidylinositol-4,5-bisphosphate 3-kinase catalytic subunit gamma)
- PLA2G15 (phospholipase A2 group XV)
- PNO1 (partner of NOB1 homolog)
- POMC (proopiomelanocortin)
- PPY (pancreatic polypeptide)
- PSMD9 (proteasome 26S subunit, non-ATPase 9)
- PTBP1 (polypyrimidine tract binding protein 1)
- PTPA (protein phosphatase 2 phosphatase activator)
- RBMS3 (RNA binding motif single stranded interacting protein 3)
- RET (ret proto-oncogene)
- SDHA (succinate dehydrogenase complex flavoprotein subunit A)
- SDHB (succinate dehydrogenase complex iron sulfur subunit B)
- SLC6A2 (solute carrier family 6 member 2)
- SRRM2 (serine/arginine repetitive matrix 2)
- SST (somatostatin)
- SSTR2 (somatostatin receptor 2)
- SSTR5 (somatostatin receptor 5)
- STK11 (serine/threonine kinase 11)
- TFE3 (transcription factor binding to IGHM enhancer 3)
- THBD (thrombomodulin)
- TICAM2 (TIR domain containing adaptor molecule 2)
- TMED7 (transmembrane p24 trafficking protein 7)
- TMED7-TICAM2 (TMED7-TICAM2 readthrough)
- TP53 (tumor protein p53)
- TPM3 (tropomyosin 3)
- TRPV1 (transient receptor potential cation channel subfamily V member 1)
- TSC1 (TSC complex subunit 1)
- TTF1 (transcription termination factor 1)
- UCHL1 (ubiquitin C-terminal hydrolase L1)
- VEGFA (vascular endothelial growth factor A)
- VHL (von Hippel-Lindau tumor suppressor)
- VPS51 (VPS51 subunit of GARP complex)
- ZNRD2 (zinc ribbon domain containing 2)
